Gene set: FLOXURIDINE
Species: Homo sapiens
Database: Harmonizome dataset DGIdb Drug Targets 2026
Link: https://dgidb.org/results?searchType=drug&searchTerms=FLOXURIDINE
Set type: drug
Association: protein-drug associations by data aggregation and curation
Measurement: association by data aggregation

Genes (14):
- ENO2 (enolase 2)
- ABCC5 (ATP binding cassette subfamily C member 5)
- TYMS (thymidylate synthetase)
- FAS (Fas cell surface death receptor)
- DNMT1 (DNA methyltransferase 1)
- BCL2 (BCL2 apoptosis regulator)
- ERBB2 (erb-b2 receptor tyrosine kinase 2)
- PIK3CA (phosphatidylinositol-4,5-bisphosphate 3-kinase catalytic subunit alpha)
- CYP2C9 (cytochrome P450 family 2 subfamily C member 9)
- CYP2C19 (cytochrome P450 family 2 subfamily C member 19)
- CYP1A2 (cytochrome P450 family 1 subfamily A member 2)
- CYP2D6 (cytochrome P450 family 2 subfamily D member 6 (gene/pseudogene))
- IDH1 (isocitrate dehydrogenase (NADP(+)) 1)
- CYP3A4 (cytochrome P450 family 3 subfamily A member 4)
